Compound: TAK-901
Species: Homo sapiens
Database: Probes & Drugs

Targets (83):
- NUAK2 (NUAK family kinase 2): biochemical pActivity 6.15
- PTK6 (protein tyrosine kinase 6): biochemical pActivity 6.75
- ERCC2 (ERCC excision repair 2, TFIIH core complex helicase subunit): biochemical pActivity 6.61
- AURKB (aurora kinase B): biochemical pActivity 9.26
- FRK (fyn related Src family tyrosine kinase): biochemical pActivity 6.65
- BTK (Bruton tyrosine kinase): biochemical pActivity 6.48
- SYK (spleen associated tyrosine kinase): biochemical pActivity 5.33
- SIK2 (salt inducible kinase 2): biochemical pActivity 6.94
- NTRK1 (neurotrophic receptor tyrosine kinase 1): biochemical pActivity 6.07
- MARK3 (microtubule affinity regulating kinase 3): biochemical pActivity 5.62
- BMP2K (BMP2 inducible kinase): biochemical pActivity 6.16
- EPHA5 (EPH receptor A5): biochemical pActivity 6.29
- STK10 (serine/threonine kinase 10): biochemical pActivity 6.02
- IRAK3 (interleukin 1 receptor associated kinase 3): biochemical pActivity 7.57
- PDGFRB (platelet derived growth factor receptor beta): biochemical pActivity 5.34
- RPS6KA1 (ribosomal protein S6 kinase A1): biochemical pActivity 5.47
- EPHB6 (EPH receptor B6): biochemical pActivity 6.35
- RET (ret proto-oncogene): biochemical pActivity 6.96
- TNK2 (tyrosine kinase non receptor 2): biochemical pActivity 6.55
- PRKAG2 (protein kinase AMP-activated non-catalytic subunit gamma 2): biochemical pActivity 6.29
- MAP2K2 (mitogen-activated protein kinase kinase 2): biochemical pActivity 5.4
- GSK3A (glycogen synthase kinase 3 alpha): biochemical pActivity 4.65
- FER (FER tyrosine kinase): biochemical pActivity 6.24
- STK4 (serine/threonine kinase 4): biochemical pActivity 5.46
- SLK (STE20 like kinase): biochemical pActivity 5.87
- TEC (tec protein tyrosine kinase): biochemical pActivity 6.55
- FLT3 (fms related receptor tyrosine kinase 3): biochemical pActivity 6.26
- PKN1 (protein kinase N1): biochemical pActivity 5.53
- LCK (LCK proto-oncogene, Src family tyrosine kinase): biochemical pActivity 6.98
- CHEK1 (checkpoint kinase 1): biochemical pActivity 5.76
- RPS6KA3 (ribosomal protein S6 kinase A3): biochemical pActivity 5.22
- EPHA7 (EPH receptor A7): biochemical pActivity 6.21
- LYN (LYN proto-oncogene, Src family tyrosine kinase): biochemical pActivity 6.45
- MARK4 (microtubule affinity regulating kinase 4): biochemical pActivity 5.99
- ACAD10 (acyl-CoA dehydrogenase family member 10): biochemical pActivity 5.47
- ABL1 (ABL proto-oncogene 1, non-receptor tyrosine kinase): biochemical pActivity 6.51
- TPX2 (TPX2 microtubule nucleation factor): biochemical pActivity 7.68
- AURKA (aurora kinase A): biochemical pActivity 7.74
- GSK3B (glycogen synthase kinase 3 beta): biochemical pActivity 5.21
- ACVR1 (activin A receptor type 1): biochemical pActivity 6.6
- MELK (maternal embryonic leucine zipper kinase): biochemical pActivity 5.64
- MAP4K5 (mitogen-activated protein kinase kinase kinase kinase 5): biochemical pActivity 5.27
- SRC (SRC proto-oncogene, non-receptor tyrosine kinase): biochemical pActivity 7.04
- MARK2 (microtubule affinity regulating kinase 2): biochemical pActivity 5.63
- TGFBR1 (transforming growth factor beta receptor 1): biochemical pActivity 6.71
- EPHB4 (EPH receptor B4): biochemical pActivity 6.18
- RPS6KA6 (ribosomal protein S6 kinase A6): biochemical pActivity 6.05
- DNM1 (dynamin 1): biochemical pActivity 4.76
- EPHA4 (EPH receptor A4): biochemical pActivity 7.66
- TNK1 (tyrosine kinase non receptor 1): biochemical pActivity 6.25
- EPHB3 (EPH receptor B3): biochemical pActivity 5.63
- PLK4 (polo like kinase 4): biochemical pActivity 7.39
- FGFR1 (fibroblast growth factor receptor 1): biochemical pActivity 5.86
- RPS6KA4 (ribosomal protein S6 kinase A4): biochemical pActivity 5.52
- PRKCA (protein kinase C alpha): biochemical pActivity 5.79
- DDR1 (discoidin domain receptor tyrosine kinase 1): biochemical pActivity 4.86
- CDK7 (cyclin dependent kinase 7): biochemical pActivity 6.69
- IRAK4 (interleukin 1 receptor associated kinase 4): biochemical pActivity 5.67
- DDR2 (discoidin domain receptor tyrosine kinase 2): biochemical pActivity 5.63
- PRKAA1 (protein kinase AMP-activated catalytic subunit alpha 1): biochemical pActivity 5.64
- FYN (FYN proto-oncogene, Src family tyrosine kinase): biochemical pActivity 7.02
- STK16 (serine/threonine kinase 16): biochemical pActivity 6.07
- BAX (BCL2 associated X, apoptosis regulator): activator
- MAP3K11 (mitogen-activated protein kinase kinase kinase 11): biochemical pActivity 5.6
- ABL2 (ABL proto-oncogene 2, non-receptor tyrosine kinase): biochemical pActivity 6.38
- STK3 (serine/threonine kinase 3): biochemical pActivity 5.56
- INCENP (inner centromere protein): biochemical pActivity 9.26
- NQO2 (N-ribosyldihydronicotinamide:quinone dehydrogenase 2): biochemical pActivity 4.05
- TBK1 (TANK binding kinase 1): biochemical pActivity 5.56
- PTK2 (protein tyrosine kinase 2): biochemical pActivity 6.58
- EGFR (epidermal growth factor receptor): biochemical pActivity 5.83
- MAP2K5 (mitogen-activated protein kinase kinase 5): biochemical pActivity 5.17
- GRK6 (G protein-coupled receptor kinase 6): biochemical pActivity 5.92
- CDK9 (cyclin dependent kinase 9): biochemical pActivity 5.44
- CSNK2A2 (casein kinase 2 alpha 2): biochemical pActivity 4.54
- HCK (HCK proto-oncogene, Src family tyrosine kinase): biochemical pActivity 6.84
- BCR (BCR activator of RhoGEF and GTPase): biochemical pActivity 6.88
- PRKAG1 (protein kinase AMP-activated non-catalytic subunit gamma 1): biochemical pActivity 6.45
- EPHA2 (EPH receptor A2): biochemical pActivity 6.75
- YES1 (YES proto-oncogene 1, Src family tyrosine kinase): biochemical pActivity 7.66
- MAP4K3 (mitogen-activated protein kinase kinase kinase kinase 3): biochemical pActivity 5.03
- EPHB2 (EPH receptor B2): biochemical pActivity 6.17
- PTK2B (protein tyrosine kinase 2 beta): biochemical pActivity 6.72
